Compound: triclosan
Species: Homo sapiens
Database: DSigDB
Evidence: ChEMBL activity

Targets (1):
- HPGD (15-hydroxyprostaglandin dehydrogenase): Potency 7943.3 nM
